cytoplasmic microtubule organization (GO:0031122)
Caenorhabditis elegans, WormEnrichr library GO Biological Process GeneRIF

Set type: genes linked to the term through PubMed papers that mention both

Genes (28):
- apr-1 (Adenomatous polyposis coli protein;Adenomatous polyposis coli protein-related protein 1)
- chc-1 (putative clathrin heavy chain 1)
- cyk-4 (Rac GTPase-activating protein 1)
- dhc-3 (Dynein Heavy Chain)
- klp-15 (Kinesin motor domain-containing protein)
- klp-16 (Kinesin motor domain-containing protein)
- klp-18 (Kinesin motor domain-containing protein)
- klp-19 (Kinesin-like protein klp-19)
- knl-1 (Outer kinetochore KNL1 complex subunit knl-1)
- mbk-2 (Dual specificity tyrosine-phosphorylation-regulated kinase mbk-2)
- mec-17 (Alpha-tubulin N-acetyltransferase 1;N-acetyltransferase domain-containing protein)
- mei-1 (Meiotic spindle formation protein mei-1)
- mei-2 (Meiotic spindle formation protein 2)
- msp-51 (Major sperm protein 19/31/40/45/50/51/53/59/61/65/81/113/142)
- nud-1 (Nuclear migration protein nudC)
- pph-6 (Serine/threonine-protein phosphatase 6 catalytic subunit)
- ptl-1 (Microtubule-associated protein)
- ptrn-1 (Patronin (microtubule-binding protein) homolog)
- rack-1 (Small ribosomal subunit protein RACK1)
- sma-5 (Mitogen-activated protein kinase sma-5;Protein kinase domain-containing protein)
- spd-1 (Protein regulator of cytokinesis 1)
- txdc-9 (Thioredoxin domain-containing protein 9)
- unc-116 (Kinesin heavy chain)
- unc-33 (Amidohydrolase-related domain-containing protein;Protein unc-33)
- unc-44 (AO66 ankyrin;Ankyrin-2;Trans-sialidase;UNC-44;ZU5 domain-containing protein)
- zen-4 (Kinesin-like protein)
- zyg-1 (putative serine/threonine-protein kinase zyg-1)
- zyg-8 (Serine/threonine-protein kinase zyg-8)
